mesothoracic tarsal segment
Drosophila melanogaster, FlyBase phenotype annotations (phenotypic class, or the anatomical structure affected)

Tarsal segment of the adult mesothoracic leg.

Identifier: FBbt:00004690
Parent terms: is a tarsal segment; part of mesothoracic tarsus
Child terms with annotated genes: mesothoracic tarsal bristle (17); mesothoracic metatarsus (9); mesothoracic tarsal segment 2 (3); mesothoracic tarsal segment 3 (4); mesothoracic tarsal segment 4 (4); mesothoracic tarsal segment 5 (4)

Genes whose perturbation gives this phenotype (5):
- l(2)gd1 (lethal (2) giant discs 1): l(2)gd1<3> (pharate adult stage) PMID:7781886
- mor (moira): mor<4> (somatic clone) PMID:9256357; mor<2> (somatic clone) PMID:9256357; mor<1> (somatic clone) PMID:9256357
- pb (proboscipedia): pb<hs.PP> PMID:9362475
- Poxn (Pox neuro): Poxn<70> PMID:11277402
- ss (spineless): ss<ax> (distal, ectopic); ss<aP88> (distal, ectopic); ss<aB> (distal, ectopic); 3 more

Further genes annotated to more specific terms (21):
- ac (achaete)
- sgg (shaggy)
- sc (scute)
- dachs (dachs)
- shi (shibire)
- en (engrailed)
- ci (cubitus interruptus)
- Gug (Grunge)
- hry (hairy)
- pyd (polychaetoid)
- N (Notch)
- ptc (patched)
- l(1)63 (lethal (1) 63)
- bab1 (bric a brac 1)
- fu (fused)
- dac (dachshund)
- hh (hedgehog)
- sno (strawberry notch)
- amos (absent MD neurons and olfactory sensilla)
- wg (wingless)
- ex (expanded)
